# dehydrated hereditary stomatocytosis 2

Organism: Homo sapiens
Source: Alliance of Genome Resources disease annotations
Evidence codes: IAGP association of genotype and phenotype

A dehydrated hereditary stomatocytosis that has material basis in heterozygous mutation in the KCNN4 gene on chromosome 19q13.31.

Associated genes (1):
- KCNN4 (potassium calcium-activated channel subfamily N member 4): implicated, IAGP

Identifier: DOID:0111577
Synonyms: DHS2; KCNN4-RELATED CONDITION
Parent terms: is a autosomal dominant disease; is a dehydrated hereditary stomatocytosis
